# Bryant-Li-Bhoj neurodevelopmental syndrome

Organism: Saccharomyces cerevisiae S288C
Source: Alliance of Genome Resources disease annotations
Evidence codes: ISS sequence or structural similarity

An autosomal dominant intellectual developmental disorder that is characterized by developmental delay / intellectual disability (typically in the severe range) and nonspecific craniofacial abnormalities.

Associated genes (2):
- HHT1 (histone H3): implicated, ISS based on H3-3A (Hsa), H3-3B (Hsa) PMID:39525290
- HHT2 (histone H3): implicated, ISS based on H3-3A (Hsa), H3-3B (Hsa) PMID:39525290

Identifier: DOID:0051010
Parent terms: is a autosomal dominant intellectual developmental disorder
Child terms with annotated genes: Bryant-Li-Bhoj neurodevelopmental syndrome 1 (2); Bryant-Li-Bhoj neurodevelopmental syndrome 2 (2)
